# positive regulation of proteolysis

Organism: Homo sapiens
Source: miEAA, miRPathDB GO Biological process mature

microRNAs (28):
hsa-miR-144-3p, hsa-miR-200c-3p, hsa-miR-199a-5p, hsa-miR-200a-3p, hsa-miR-214-3p, hsa-miR-3617-5p, hsa-miR-106a-5p, hsa-miR-641, hsa-miR-205-5p, hsa-miR-16-5p, hsa-miR-133a-3p, hsa-miR-125a-5p, hsa-miR-223-3p, hsa-miR-92a-3p, hsa-miR-22-3p, hsa-miR-155-5p, hsa-miR-126-3p, hsa-let-7g-3p, hsa-miR-323a-3p, hsa-miR-34a-5p, hsa-miR-29a-3p, hsa-miR-92a-1-5p, hsa-miR-138-5p, hsa-miR-125b-5p, hsa-miR-133b,
hsa-miR-21-5p, hsa-miR-543, hsa-miR-29b-3p
